# Abnormal hippocampus morphology

Organism: Homo sapiens
Source: Human Phenotype Ontology gene annotations

Any structural anomaly of the hippocampus,

Genes with this phenotype in their diseases (6):
- NR2F1 (nuclear receptor subfamily 2 group F member 1): Optic atrophy-intellectual disability syndrome (ORPHA:401777, very rare)
- MACF1 (microtubule actin crosslinking factor 1): Posterior-predominant lissencephaly-broad flat pons and medulla-midline crossing defects syndrome (ORPHA:572013, very frequent)
- VPS13A (vacuolar protein sorting 13 homolog A): Choreoacanthocytosis (ORPHA:2388, occasional)
- CEP85L (centrosomal protein 85L): Posterior-predominant lissencephaly-broad flat pons and medulla-midline crossing defects syndrome (ORPHA:572013, very frequent)
- ZEB2 (zinc finger E-box binding homeobox 2): Mowat-Wilson syndrome due to monosomy 2q22 (ORPHA:261537, frequent); Mowat-Wilson syndrome due to a ZEB2 point mutation (ORPHA:261552, frequent); Mowat-Wilson syndrome (OMIM:235730, 77.8%)
- GRIN1 (glutamate ionotropic receptor NMDA type subunit 1): Bilateral generalized polymicrogyria (ORPHA:208447, occasional)

Further genes annotated to more specific terms (47):
- ABCA7 (ATP binding cassette subfamily A member 7)
- ATP1A3 (ATPase Na+/K+ transporting subunit alpha 3)
- BICRA (BRD4 interacting chromatin remodeling complex associated protein)
- BORCS5 (BLOC-1 related complex subunit 5)
- CAMTA1 (calmodulin binding transcription activator 1)
- CARS2 (cysteinyl-tRNA synthetase 2, mitochondrial)
- CLCN3 (Cl-/H+ antiporter 3)
- CNTN2 (contactin 2)
- COQ4 (coenzyme Q4)
- CPA6 (carboxypeptidase A6)
- CRNKL1 (crooked neck pre-mRNA splicing factor 1)
- DCC (DCC netrin 1 receptor)
- DNA2 (DNA replication helicase/nuclease 2)
- DNAL4 (dynein axonemal light chain 4)
- DPYSL5 (dihydropyrimidinase like 5)
- EML1 (EMAP like 1)
- FRYL (FRY like transcription coactivator)
- GABRA1 (gamma-aminobutyric acid type A receptor subunit alpha1)
- GABRG2 (gamma-aminobutyric acid type A receptor subunit gamma2)
- GRM7 (glutamate metabotropic receptor 7)
- KDM4B (lysine demethylase 4B)
- KDM5A (lysine demethylase 5A)
- MDGA2 (MAM domain containing glycosylphosphatidylinositol anchor 2)
- MTHFD1 (methylenetetrahydrofolate dehydrogenase, cyclohydrolase and formyltetrahydrofolate synthetase 1)
- NDE1 (nudE neurodevelopment protein 1)
- NEK1 (NIMA related kinase 1)
- NTN1 (netrin 1)
- PCDH19 (protocadherin 19)
- POU4F1 (POU class 4 homeobox 1)
- PPP2R5C (protein phosphatase 2 regulatory subunit B'gamma)
- RAD51 (RAD51 recombinase)
- RAP1B (RAP1B, member of RAS oncogene family)
- RNU4-2 (RNA, U4 small nuclear 2)
- RNU4ATAC (RNA, U4atac small nuclear)
- SCN1A (sodium voltage-gated channel alpha subunit 1)
- SCN1B (sodium voltage-gated channel beta subunit 1)
- SCN2A (sodium voltage-gated channel alpha subunit 2)
- SCN9A (sodium voltage-gated channel alpha subunit 9)
- SLC35A2 (solute carrier family 35 member A2)
- SLITRK2 (SLIT and NTRK like family member 2)
- STAMBP (STAM binding protein)
- TCF4 (transcription factor 4)
- TUBA1A (tubulin alpha 1a)
- TUBB3 (tubulin beta 3 class III)
- VAX1 (ventral anterior homeobox 1)
- VPS51 (VPS51 subunit of GARP complex)
- WSB2 (WD repeat and SOCS box containing 2)

Identifier: HP:0025100
Synonyms: Abnormal morphology of the hippocampus; Abnormality of hippocampus morphology
Parent terms: is a Abnormal morphology of the limbic system
Child terms with annotated genes: Dysgenesis of the hippocampus (16); Hypoplastic hippocampus (19); Absent hippocampal commissure (1); Hippocampal sclerosis (3); Hippocampal malrotation (5); Hippocampal atrophy (11)
